Organism: Rattus norvegicus
Source: Rat Genome Database disease ontology annotations
Evidence codes: ISO sequence orthology

Genes annotated directly (1):
- Ptx3 (pentraxin 3): severity, ISO PMID:26880104

Disease: necrotizing soft tissue infection
A bacterial infection of any layer within the soft tissue compartments associated with necrosis. The condition is often accompanied by septic shock, and the extensive inflammatory response is thought to be a primary cause of mortality.
Identifier: DOID:9000992
Synonyms: NSTI
Parent terms: is a Soft Tissue Infections
